# relaxation of muscle

Organism: Gallus gallus
Source: Gene Ontology annotations
Aspect: biological process
Evidence codes: IEA electronic annotation

A process in which the extent of muscle contraction is reduced. Muscle relaxation can involve a number of processes including the removal of calcium from the cytoplasm to the sarcoplasmic reticulum lumen through the action of Ca2+ ATPases. In some muscles, calcium-independent pathways also play a role in muscle relaxation by decreasing the phosphorylation state of myosin light chain.

Genes annotated directly (1):
- P2RY1 (purinergic receptor P2Y1): involved in, IEA

Further genes annotated to more specific terms (5):
ATP1B1, GSN, KBTBD13, KCNJ2, P2RX4

Identifier: GO:0090075
Parent terms: is a muscle system process
Child terms with annotated genes: relaxation of cardiac muscle (4); relaxation of skeletal muscle (2)
